outer kinetochore
Danio rerio, Gene Ontology annotations

The region of a kinetochore most external to centromeric DNA; this outer region mediates kinetochore-microtubule interactions.

Identifier: GO:0000940
Synonyms: condensed chromosome outer kinetochore; condensed nuclear chromosome outer kinetochore; outer kinetochore of condensed chromosome; outer kinetochore of condensed nuclear chromosome
Parent terms: is a protein-containing complex; part of kinetochore
Child terms with annotated genes: MIS12/MIND type complex (2); Ndc80 complex (3)
Aspect: cellular component
Evidence codes: IBA biological aspect of ancestor; IEA electronic annotation; ISS sequence or structural similarity

Genes annotated directly (4):
- ska1 (spindle and kinetochore associated complex subunit 1): part of, ISS; IBA
- ska2 (spindle and kinetochore associated complex subunit 2): part of, IEA; ISS; IBA
- ska3 (spindle and kinetochore associated complex subunit 3): part of, IEA; ISS; IBA
- spdl1 (spindle apparatus coiled-coil protein 1): part of, ISS; IBA; IEA

Further genes annotated to more specific terms (5):
nuf2, pmf1, spc24, ndc80, dsn1
